Organism: Homo sapiens
Source: ChEA3 tissue library, fibroblast
Content: genes co-expressed with the factor in samples of this tissue

Co-expressed genes (300):
MAB21L1, COBLL1, HOXA11, TBX3, USP53, TFAP2A, SLC38A11, HOXA10, INPP4B, GRIK2, PABPC4L, PTGR3, MASP1, MKX, TLE4, AKAP6, SYPL2, CDKN1B, TBX5, WNT5A, FEZ2, OXTR, CCDC71L, FHL1, ODAD2,
RNF150, ADAMTS1, SIM1, ARMC9, DCLK2, HOXA9, TCIM, TSHZ1, NFAT5, YOD1, AP002530.2, L1CAM, DENND2B, DKK1, S1PR3, SAMD5, NDUFB5P2, KRT38, CITED2, MYLK, SLIT2, SBSPON, MARCKS, SMAD2, PTPN13,
SOWAHC, PDE8B, SSTR1, SHROOM3, ATXN7L2, HOXC11, OSR2, DDX3Y, RP11-556O9.3, RP11-791G16.5, AC004813.1, MAML2, ARID5B, RAP2B, EEF1GP1, TANC2, SPHKAP, SERPINB7, DENND1A, ZFP36L2, RPS16P9, RIPOR2, USP9Y, SSX2IP, TNS3,
WHAMMP3, SLC2A3P4, ALX4, FBLN1, MBL1P, PAPSS2, TRIM52, RP11-635N19.2, EID3, UBL4B, EIF1AY, DUSP7, GAPDHP74, SLC8A1, DSEL, MORC4, CDC42BPA, AR, RPS4Y1, WHAMMP2, GATA2, POLR2J3, SEMA3D, FMN2, GAPDHP38,
VMP1, SLC10A1, IER5, IRAG1, AL590235.1, KAT6B, BICC1, PLAC8, NBPF3, FRY, ALG11, ANKDD1A, GABRG3, MTND4P12, EEF1A1P25, TRA2B, TAPBP, RP11-175P13.3, RP11-371A22.1, LPAR6, IFITM2, GLRX, HACD4, NR2F2, RPL21P10,
COL28A1, GYG2P1, SFT2D2, KLHL29, EEF1A1P2, ORC4, NFKBIZ, RP11-288E14.2, APOLD1, AAK1, CACNA1C, TXLNA, LYN, LUM, RPSAP53, RP11-247I13.3, HERC4, AC133551.1, EFHD1, SPCS2P4, PDE1C, EYS, SOD2P1, FLT1, ZDHHC8BP,
MBD5, TP53TG3F, SHOX2, PSME2P2, U2AF1, RP11-1007J8.1, CYB5R2, SEPTIN10, MACIR, SOCS2, ALDH1A1, TCF4, LMO7DN, WNT2B, HSPB3, ARRDC4, RPL5P8, GRIA1, RP11-234B24.6, GPRC5A, MTCYBP18, RPL7P50, AC079834.1, TMEM182, ANXA2P1,
FTO, RP11-9D8.1, RPL7P56, PSG3, CYSLTR1, THBS1, EPB41L4A, HERC2P5, AC018738.2, RP11-468E2.4, DPYSL2, HERC2P8, CRIM1, GAPDHP71, PSG10P, NAIP, HERC2P9, SCN8A, CFAP54, CFLAR, ARL17A, KIRREL3, GGT6, PEX5L, GAPDHP2,
RP11-57K17.1, ZC3H11B, RRN3P1, AL136097.1, MEIS1, IRAK4, PLA2R1, RPL3P9, ORC6, AC156455.2, TMEM45A, SRGAP1, RP11-254A17.1, SETP20, ZNF516, RPL36AP15, SLC25A39P1, E2F6P1, STAT2, CSNK1A1, KCNB1, GTF2IP7, RP11-153M7.3, GAPDHP28, DRAM1,
CNP, CTTN, AHRR, GCNT4, RP11-85G20.2, RP11-98E6.1, C15orf40, JAZF1, AMD1, RPSAP52, NACAP5, ATP1B4, NAV3, CD34, SCAND2P, HOXD10, CCDC125, PIP4K2A, FAM241A, RUNX1T1, BLOC1S6, TOR1AIP2, C2orf81, PCDHGA8, RP11-583F2.1,
RP11-557J10.3, FAM106DP, TMEM212, IKZF3, TMEM239, TMEM52B, ACTBP8, FKBP1C, SERPINA10, RP11-75A9.3, SPDYE16, FSIP2, RP11-111F16.2, AC019084.7, BHMT2, AARD, LRRFIP2, RP11-64K7.1, PSG5, NBPF17P, C4orf36, RP11-307A17.2, HNRNPA1P49, EEF1A1P34, TBX15,
CDC42EP3P1, RUNX1, RPL7P51, CFAP97D1, MIER1, MYPN, RPL21P127, PARP15, TPI1P4, LMO7, PDE6A, WDFY2, ATP2B4, TNFRSF11B, GLIPR1L2, PRKCA, MRPS36P1, FUT6, RPL21P8, SLC16A7, MIPOL1, GRK7, WDPCP, ADAM33, SNX32

Transcription factor: HOXA13 (homeobox A13)
